tubulointerstitial nephritis
Rattus norvegicus, Rat Genome Database, Mammalian Phenotype annotations

diffuse or local inflammation and edema of the interstitial tissue of the kidney, including the renal tubules; usually secondary to drug sensitization, systemic infection, graft rejection, or autoimmune disease

Identifier: MP:0011405
Synonyms: interstitial nephritis; interstitial tubular nephritis; tuberulointerstitial nephritis; tubulo-interstitial nephritis
Parent terms: is a kidney inflammation

Genes whose perturbation gives this phenotype (1):
- Uox (urate oxidase): PMID:32368418
